Organism: Homo sapiens
Source: Harmonizome dataset COMPARTMENTS Text-mining Protein Localization Evidence Scores
Set type: cellular component
Association: protein-cellular component associations from automated text-mining of biomedical literature
Measurement: association by text-mining

Genes (18):
CKMT1B, CKMT1A, CKMT2, CKM, CKB, BHMT, PKLR, GAPDH, PKM, EN1, AMPD1, RYR3, PAH, PYGB, PYGL, PYGM, CS, DNAH8

Gene set: cytosolic creatine kinase complex
A dimeric protein complex having creatine kinase activity. (Gene Ontology, GO_0002186)
